Increased naive CD4+ T cell proportion
Homo sapiens, Human Phenotype Ontology gene annotations

Identifier: HP:0410375
Synonyms: Elevated proportion of naive CD4 T cells; Increased naive CD4-positive T cell proportion; Increased proportion of CD4+CD45RA+ cells; Increased proportion of naive CD4+ T cells; Increased proportion of naive thymus-derived CD4-positive, alpha-beta T cells
Parent terms: is a Increased naive T cell proportion; is a Abnormal naive CD4+ T cell proportion

Genes with this phenotype in their diseases (1):
- NHEJ1 (non-homologous end joining factor 1): Cernunnos-XLF deficiency (OMIM:611291, 5/5)
